Organism: Homo sapiens
Source: ChEA3 tissue library, ovary
Content: genes co-expressed with the factor in samples of this tissue

Co-expressed genes (300):
PHETA2, SLC6A18, ASS1P7, HMGB1P11, AC097463.1, RP11-195C7.2, OR1D3P, RPS20P5, HNRNPA1P59, AGGF1P5, OR8B8, RP11-11A5.1, SAPCD2P2, RP11-46P12.1, CSNK1A1L, C16orf82, TEKT4, HLA-DPA3, YWHAZP2, AC097533.1, RP11-421K23.1, AC226150.3, DPRXP5, OR5BE1P, OR2AL1P,
MTCO1P31, RPL7P34, SPATA8, CYCSP4, IL6RP1, RP11-1180F24.1, BCL9P1, CTSLP8, KRT17P5, OTX1, ADAMTS8, NUCKS1P1, SLC25A51P1, MRM3P2, RP11-297B17.2, RP11-244J10.1, AC007560.1, FBXO43, IL36A, RP11-632K21.7, EIF2S3B, BMS1P21, KLF18, ATP5MGL, TRBV10-3,
CTC-421K24.1, RPL7P24, RPL7P60, RP4-597J3.1, FCF1P1, PARP1P1, RP11-65B23.3, HHATL, QTRT1P1, RP11-269G24.8, LMOD3, SOFU1, RP11-366M4.14, RP11-417N10.3, NUDT6, CISD1P1, TMEM132C, RP11-44F21.4, FLACC1, RP11-428F18.2, ASNSP6, SFT2D3, RP4-809F18.1, CDC37P1, IFNA20P,
POC1B-GALNT4, RP11-136F16.2, AKR1B1P6, ARF4P1, RP4-799P18.5, UNK, CNGA3, SAMD3, KRT8P6, FAM90A25P, UMAD1, TTC33, YWHAZP3, KYNUP2, DNAJB8, NEDD8-MDP1, RP11-126O22.4, ASB18, RP11-496H15.2, SRD5A3P1, THRAP3P1, CTD-2547E10.6, ANKRD26P3, CTD-2061E19.1, ERP29P1,
DDX55P1, RP1-261D10.1, MARK2P4, SLC24A5, ATP1B2, RRAGD, CICP23, TFDP3, RP11-578F21.1, ZNF470, RPL10P5, RPS20P35, RPL26P30, RP11-115M14.1, RP11-1012A1.7, HMGB1P38, AC026369.1, CTD-2140B24.4, FAF2, TPD52L3, MTCO2P27, AC011515.2, PRB4, MTCO1P6, OSR1,
ADAM12, RP11-5N19.3, TRAV1-2, RIMS1, GNA14, MYOG, OR4D9, RP11-760D2.7, AP000705.8, MRPS11, RP11-315D13.1, RP11-178D12.2, PAGE4, RP11-57K17.1, NCBP3, RP11-175B9.3, VPS53, CDH12P4, ZNF826P, RP11-841C19.1, ADIPOR1P1, GAPDHP33, KAT14, CIBAR2, AC006116.13,
ANKEF1, NIPAL1, S100Z, FNTAP2, CTD-2272G21.2, IFNK, ART3, KCNV2, RP5-862P8.2, RP11-472E5.3, BDP1P, SNX20, CDH12P1, CDH12P3, RP11-974F13, RNF2, KLHDC9, GET1, NPL, CTD-2345M20.2, RP6-159A1.2, CENPCP1, CTD-2369P2.10, MMAA, OR8G7P,
LETMD1, HSD3BP5, POLR1B, COX11P1, GPR85, NEB, XCR1, LRRC37A12P, POLR2MP1, OR9K1P, PES1, ZNF850, RP11-325K19.2, ZNF14, COA8, RP4-814D15.2, CDH5, RP11-504P24.3, OR5BC1P, RP11-813B8.1, YEATS2, RP11-331F4.4, ODCP, IL12B, OR2T35,
POM121L6P, SDR42E1P5, LARS2, RP11-429P3.2, RP11-473O4.1, RP11-548K12.5, CTSLP2, TBCB, ZDHHC15, ZNF442, LIG4, RP11-696L21.2, RBM22P12, SRD5A3, TBC1D3B, BX004987.1, ZBTB11, RPEL1, SIPA1L3, CTB-159G17.3, MTND4P32, WDR17, SLC68A1, TMPRSS2, SEC31B,
L34079.2, PIP5K1C, FNTA, APBB3, MAGEB18, RP13-210D15.8, TRDN, TM2D3, LINS1, YBX3P1, TRIM39-RPP21, HNRNPA1P7, MAJIN, FER1L4, ZNF830, RP11-724O16.1, OR8B10P, RP11-51L5.7, OR7E5P, TMOD2, DDX25, RP11-640N20.8, SEPHS1P6, LY6G6E, PCDHGA4,
CH17-140K24.5, AP2A1, FOXRED1, SLC30A3, MRPL22P1, YAF2, SPRYD4, ZNF486, CTB-179I1.1, KATNIP, GTF2H4, TATDN3, DDX19A, TNRC6C, SPRN, ZDHHC13, PRSS35, DCAF1, VDAC1P11, FCRL6, ZNF726, CASP9, RIMBP2, RP11-290H9.2, EDNRA,
MRM1, OR4F16, OR4F29, PHF14, OR5M6P, CLDN19, SEC61A2, ZNF765, ALDH8A1, ATG9A, FAM231D, MROH7-TTC4, NLRP4, RP11-435F17.3, ZNF200, ACSF2, ZNF525, RP11-641C17.2, GAPDHP61, GAPDHP76, KIF1A, DROSHA, FAM110A, ZFAND2B, PSMC1P2

Transcription factor: TPRX1 (tetrapeptide repeat homeobox 1)
